Gene set: TG(20:4(5Z,8Z,11Z,14Z)/14:0/20:4(5Z,8Z,11Z,14Z))[iso3]
Species: Homo sapiens
Database: Harmonizome dataset HMDB Metabolites of Enzymes
Link: http://www.hmdb.ca/metabolites/HMDB10518
Set type: metabolite
Association: protein-metabolite associations by manual literature curation
Measurement: association by literature curation

Genes (26):
- LPL (lipoprotein lipase)
- LIPG (lipase G, endothelial type)
- DGAT1 (diacylglycerol O-acyltransferase 1)
- PNLIP (pancreatic lipase)
- MGLL (monoglyceride lipase)
- PNLIPRP1 (pancreatic lipase related protein 1)
- CES1 (carboxylesterase 1)
- PLIN4 (perilipin 4)
- CEL (carboxyl ester lipase)
- PNPLA4 (patatin like domain 4, phospholipase and triacylglycerol lipase)
- PNPLA3 (patatin like domain 3, 1-acylglycerol-3-phosphate O-acyltransferase)
- MOGAT3 (monoacylglycerol O-acyltransferase 3)
- LIPF (lipase F, gastric type)
- PNLIPRP3 (pancreatic lipase related protein 3)
- PNPLA2 (patatin like domain 2, triacylglycerol lipase)
- DGAT2 (diacylglycerol O-acyltransferase 2)
- PNLIPRP2 (pancreatic lipase related protein 2 (gene/pseudogene))
- P4HB (prolyl 4-hydroxylase subunit beta)
- LIPE (lipase E, hormone sensitive type)
- MOGAT1 (monoacylglycerol O-acyltransferase 1)
- PLB1 (phospholipase B1)
- MOGAT2 (monoacylglycerol O-acyltransferase 2)
- GPAT3 (glycerol-3-phosphate acyltransferase 3)
- LIPC (lipase C, hepatic type)
- APOC2 (apolipoprotein C2)
- MTTP (microsomal triglyceride transfer protein)
